hemidesmosome associated protein complex
Caenorhabditis elegans, Gene Ontology annotations

Any protein complex that is part of or has some part in a hemidesmosome.

Identifier: GO:0098733
Parent terms: is a protein-containing complex
Aspect: cellular component
Evidence codes: IDA direct assay

Genes annotated directly (2):
- sta-2 (Signal transducer and activator of transcription b): part of, IDA PMID:25692704
- mup-4 (Transmembrane matrix receptor MUP-4): part of, IDA PMID:25692704
